GO term: tRNA processing
Species: Nakaseomyces glabratus CBS 138
Database: Gene Ontology annotations
Description: The process in which a pre-tRNA molecule is converted to a mature tRNA, ready for addition of an aminoacyl group.
Identifier: GO:0008033
Synonyms: tRNA maturation
Parent terms: is a RNA processing; is a tRNA metabolic process
Child terms with annotated genes: tRNA splicing, via endonucleolytic cleavage and ligation (4); tRNA modification (20); tRNA 3'-end processing (3); mitochondrial tRNA processing (1); tRNA 5'-end processing (6)
Aspect: biological process
Evidence codes: IEA electronic annotation

Genes annotated directly: acts upstream of or within, IEA (11):
- CAGL0M09911g
- CAGL0K01529g
- CAGL0H04235g
- CAGL0B01881g
- CAGL0E05676g
- CAGL0L10934g
- CAGL0E01903g
- CAGL0M09977g
- CAGL0H07865g
- CAGL0K09416g
- CAGL0G02167g

Further genes annotated to more specific terms (29):
- CAGL0A00847g
- CAGL0C01441g
- CAGL0C03784g
- CAGL0F06435g
- CAGL0G00748g
- CAGL0H02431g
- CAGL0H03817g
- CAGL0H05093g
- CAGL0H05863g
- CAGL0H07733g
- CAGL0H07975g
- CAGL0H08415g
- CAGL0H10252g
- CAGL0I07667g
- CAGL0I09152g
- CAGL0J09746g
- CAGL0K01991g
- CAGL0K05049g
- CAGL0L04026g
- CAGL0M06039g
- CAGL0M06369g
- CAGL0M06809g
- CAGL0M07546g
- CAGL0M11594g
- CAGL0M11836g
- CAGL0M13431g
- CCA1 (tRNA adenylyltransferase)
- RPR1
- TRL1 (tRNA ligase)
